GOBP_REGULATION_OF_SMOOTHENED_SIGNALING_PATHWAY
Mus musculus, MSigDB 2026.2.Mm, GO biological process

regulation of smoothened signaling pathway

Exact source: GO:0008589

Members (123):
- Runx2 (runt related transcription factor 2)
- Vcp (valosin containing protein)
- Fbxl17 (F-box and leucine-rich repeat protein 17)
- Ptch2 (patched 2)
- Scube1 (signal peptide, CUB domain, EGF-like 1)
- Ptch1 (patched 1)
- Gpr37l1 (G protein-coupled receptor 37-like 1)
- Glis2 (GLIS family zinc finger 2)
- Sfrp1 (secreted frizzled-related protein 1)
- Rack1 (receptor for activated C kinase 1)
- Foxa2 (forkhead box A2)
- Gorab (golgin, RAB6-interacting)
- Grk2 (G protein-coupled receptor kinase 2)
- Cdk1 (cyclin dependent kinase 1)
- Prrx1 (paired related homeobox 1)
- Ulk4 (unc-51-like kinase 4)
- C2cd3 (C2 calcium-dependent domain containing 3)
- Gli2 (GLI-Kruppel family member GLI2)
- Smurf2 (SMAD specific E3 ubiquitin protein ligase 2)
- Fuz (fuzzy planar cell polarity protein)
- Dyrk2 (dual-specificity tyrosine phosphorylation regulated kinase 2)
- Ubr5 (ubiquitin protein ligase E3 component n-recognin 5)
- Mosmo (modulator of smoothened)
- Uchl5 (ubiquitin carboxyl-terminal esterase L5)
- Scube2 (signal peptide, CUB domain, EGF-like 2)
- Ihh (Indian hedgehog)
- Herc4 (hect domain and RLD 4)
- Dhh (desert hedgehog)
- Setd7 (SET domain containing (lysine methyltransferase) 7)
- Shh (sonic hedgehog signaling molecule)
- Gas1 (growth arrest specific 1)
- Sufu (SUFU negative regulator of hedgehog signaling)
- Ttbk2 (tau tubulin kinase 2)
- Fgfr3 (fibroblast growth factor receptor 3)
- Tedc2 (tubulin epsilon and delta complex 2)
- Sall1 (spalt like transcription factor 1)
- Cyp27a1 (cytochrome P450, family 27, subfamily a, polypeptide 1)
- Fgf9 (fibroblast growth factor 9)
- Fgfr2 (fibroblast growth factor receptor 2)
- Wnt7b (WNT family member 7B)
- Arl6 (ADP-ribosylation factor-like 6)
- Serpine2 (serine (or cysteine) peptidase inhibitor, clade E, member 2)
- Cplane2 (ciliogenesis and planar polarity effector 2)
- Fgf10 (fibroblast growth factor 10)
- Efcab7 (EF-hand calcium binding domain 7)
- Traf3ip1
- Rora (RAR-related orphan receptor alpha)
- Dlg5 (discs large MAGUK scaffold protein 5)
- Mks1 (MKS transition zone complex subunit 1)
- Gli3 (GLI-Kruppel family member GLI3)
- Prkcd (protein kinase C, delta)
- Tedc1 (tubulin epsilon and delta complex 1)
- Zic1 (zinc finger protein of the cerebellum 1)
- Cdk20 (cyclin dependent kinase 20)
- Ttc23 (tetratricopeptide repeat domain 23)
- Ctnna1 (catenin alpha 1)
- Actrt1 (actin-related protein T1)
- Tmed2 (transmembrane p24 trafficking protein 2)
- Ulk3 (unc-51-like kinase 3)
- Stk36 (serine/threonine kinase 36)
- Intu (inturned planar cell polarity protein)
- Tubd1 (tubulin, delta 1)
- Kctd11 (potassium channel tetramerisation domain containing 11)
- Scube3 (signal peptide, CUB domain, EGF-like 3)
- Ttc21b (tetratricopeptide repeat domain 21B)
- Megf8 (multiple EGF-like-domains 8)
- Ift81 (intraflagellar transport 81)
- Arrb2 (arrestin, beta 2)
- Rab23 (RAB23, member RAS oncogene family)
- Evc (EvC ciliary complex subunit 1)
- Btrc (beta-transducin repeat containing protein)
- Cd3e (CD3 antigen, epsilon polypeptide)
- Gsk3b (glycogen synthase kinase 3 beta)
- Smurf1 (SMAD specific E3 ubiquitin protein ligase 1)
- Chsy1 (chondroitin sulfate synthase 1)
- Kctd21 (potassium channel tetramerisation domain containing 21)
- Tctn1 (tectonic family member 1)
- Gpr161 (G protein-coupled receptor 161)
- Mapk1 (mitogen-activated protein kinase 1)
- Rb1 (RB transcriptional corepressor 1)
- Ift122 (intraflagellar transport 122)
- Prrx2 (paired related homeobox 2)
- Hhat (hedgehog acyltransferase)
- Kctd1 (potassium channel tetramerisation domain containing 1)
- Txndc15 (thioredoxin domain containing 15)
- Wdr11 (WD repeat domain 11)
- Sall3 (spalt like transcription factor 3)
- Mgrn1 (mahogunin, ring finger 1)
- Cibar1 (CBY1 interacting BAR domain containing 1)
- Pdcl (phosducin-like)
- Gas8
- Boc (BOC cell adhesion associated, oncogene regulated)
- Hhip (Hedgehog-interacting protein)
- Cdon (cell adhesion associated, oncogene regulated)
- Tmem216 (transmembrane protein 216)
- Rpgrip1l (Rpgrip1-like)
- Foxa1 (forkhead box A1)
- Gpc3 (glypican 3)
- Shox2 (SHOX homeobox 2)
- Kctd6 (potassium channel tetramerisation domain containing 6)
- Kif3a (kinesin family member 3A)
- Smo (smoothened, frizzled class receptor)
- Dync2h1 (dynein cytoplasmic 2 heavy chain 1)
- Wnt9a (WNT family member 9A)
- Rfx4 (regulatory factor X, 4 (influences HLA class II expression))
- Rab34 (RAB34, member RAS oncogene family)
- Ccdc66 (coiled-coil domain containing 66)
- Iqce (IQ motif containing E)
- Prkacb (protein kinase, cAMP dependent, catalytic, beta)
- Ift172 (intraflagellar transport 172)
- Por (cytochrome p450 oxidoreductase)
- Armc9 (armadillo repeat containing 9)
- Ift140 (intraflagellar transport 140)
- Ncoa2 (nuclear receptor coactivator 2)
- Kif7 (kinesin family member 7)
- Tulp3 (TUB like protein 3)
- Ndst1 (N-deacetylase/N-sulfotransferase (heparan glucosaminyl) 1)
- Hsd11b2 (hydroxysteroid 11-beta dehydrogenase 2)
- Arrb1 (arrestin, beta 1)
- Skor2 (SKI family transcriptional corepressor 2)
- Prkaca (protein kinase, cAMP dependent, catalytic, alpha)
- Gli1 (GLI-Kruppel family member GLI1)
- Isl1 (ISL1 transcription factor, LIM/homeodomain)
